Organism: Homo sapiens
Source: Harmonizome dataset DisGeNET Gene-Phenotype Associations
Set type: phenotype
Association: gene-phenotype associations curated from genetic association studies
Measurement: genetic association by data aggregation from genome-wide association and other genetic association studies

Genes (8):
GDNF KIF1B MAX RET SDHB SDHD TMEM127 VHL

Gene set: Episodic Hypertension
Link: https://www.disgenet.org/browser/0/1/0/C1857175
